VAT1
Homo sapiens, miEAA, NPInter mature

microRNAs (63):
hsa-miR-15b-3p, hsa-miR-6838-5p, hsa-miR-3162-5p, hsa-miR-185-3p, hsa-miR-521, hsa-miR-146a-3p, hsa-miR-30b-3p, hsa-miR-30d-3p, hsa-miR-3150a-3p, hsa-miR-765, hsa-miR-2278, hsa-miR-16-1-3p, hsa-miR-96-3p, hsa-miR-150-3p, hsa-miR-195-3p, hsa-miR-3129-5p, hsa-miR-338-3p, hsa-miR-520a-3p, hsa-miR-659-3p, hsa-miR-7-1-3p, hsa-miR-30e-3p, hsa-miR-1271-5p, hsa-miR-2276-3p, hsa-miR-30c-1-3p, hsa-miR-495-3p,
hsa-miR-146b-3p, hsa-miR-133b, hsa-miR-892b, hsa-miR-4276, hsa-miR-124-3p, hsa-miR-3173-3p, hsa-miR-93-3p, hsa-miR-4257, hsa-miR-506-3p, hsa-miR-212-3p, hsa-miR-4259, hsa-miR-497-3p, hsa-miR-378a-3p, hsa-miR-218-1-3p, hsa-miR-664a-3p, hsa-miR-1324, hsa-miR-4251, hsa-miR-4306, hsa-miR-767-3p, hsa-miR-1224-3p, hsa-miR-15a-3p, hsa-miR-525-3p, hsa-miR-106a-3p, hsa-miR-133a-3p, hsa-miR-3174,
hsa-miR-548s, hsa-miR-7153-5p, hsa-miR-424-3p, hsa-miR-1538, hsa-miR-30a-3p, hsa-miR-9-3p, hsa-miR-641, hsa-miR-873-5p, hsa-miR-7-2-3p, hsa-miR-770-5p, hsa-miR-3199, hsa-miR-3175, hsa-miR-628-3p
